Organism: Homo sapiens
Source: Gene Ontology annotations
Aspect: cellular component
Evidence codes: IBA biological aspect of ancestor; IDA direct assay; IEA electronic annotation; ISS sequence or structural similarity; TAS traceable author statement

Genes annotated directly (9):
- GABRG2 (gamma-aminobutyric acid type A receptor subunit gamma2): is active in, IBA | located in, ISS
- KCNB1 (potassium voltage-gated channel subfamily B member 1): is active in, IBA | located in, IEA
- DAGLA (diacylglycerol lipase alpha): is active in, IBA | located in, IDA PMID:27595600
- INSR (insulin receptor): located in, ISS (part of hippocampal neuron; part of external side of plasma membrane)
- LAMP5: located in, ISS; IEA
- MPP2 (MAGUK p55 scaffold protein 2): located in, ISS
- THY1 (Thy-1 cell surface antigen): located in, ISS
- SGCE (sarcoglycan epsilon): located in, ISS; IEA
- KCNC1 (potassium voltage-gated channel subfamily C member 1): is active in, IBA | located in, IEA

Genes annotated directly: located in, IEA (9):
- TACR3 (tachykinin receptor 3)
- GRIA1 (glutamate ionotropic receptor AMPA type subunit 1)
- HCN1 (hyperpolarization activated cyclic nucleotide gated potassium channel 1)
- ATF4 (activating transcription factor 4)
- CACNG8 (calcium voltage-gated channel auxiliary subunit gamma 8)
- SLC12A5 (solute carrier family 12 member 5)
- HPCA (hippocalcin)
- HCN2 (hyperpolarization activated cyclic nucleotide gated potassium and sodium channel 2)
- OPRD1 (opioid receptor delta 1)

Genes annotated directly: is active in, IBA (13):
AKAP5, GABRA1, GABRA2, GABRA3, GABRA4, GABRA5, GABRA6, GABRE, GABRG1, GABRG3, KCNC2, KCNC3, KCNC4

Shown not to apply (1):
- APP (amyloid beta precursor protein): colocalizes with, IDA PMID:15537891; TAS PMID:20032460

Complexes and other annotated entities (2):
- Amyloid-beta protein 42 complex: colocalizes with, IDA PMID:15537891
- Amyloid-beta protein 42 oligomeric complex: colocalizes with, IDA (part of hippocampal neuron; part of dendrite) PMID:15537891; IDA (part of external side of plasma membrane; part of hippocampal neuron) PMID:19406747

Further genes annotated to more specific terms (15):
- ATP2B2
- ATP6AP2 (ATPase H+ transporting accessory protein 2)
- CLCN2 (chloride voltage-gated channel 2)
- DDN (dendrin)
- DRD1 (dopamine receptor D1)
- GPER1 (G protein-coupled estrogen receptor 1)
- ICAM5 (intercellular adhesion molecule 5)
- LRRC4C (leucine rich repeat containing 4C)
- PPP1R9B (protein phosphatase 1 regulatory subunit 9B)
- SHISA6 (shisa family member 6)
- SHISA7 (shisa family member 7)
- SHISA8 (shisa family member 8)
- SHISA9 (shisa family member 9)
- SLC9A5 (solute carrier family 9 member A5)
- TRPV1 (transient receptor potential cation channel subfamily V member 1)

GO term: dendrite membrane
The portion of the plasma membrane surrounding a dendrite.
Identifier: GO:0032590
Parent terms: is a neuron projection membrane; part of dendrite
Child terms with annotated genes: dendritic spine membrane (19)
